# 1,4-alpha-oligoglucan phosphorylase activity

Organism: Caenorhabditis elegans
Source: Gene Ontology annotations
Aspect: molecular function
Evidence codes: IEA electronic annotation

Catalysis of the reaction: 1,4-alpha-D-glucosyl(n) + phosphate = 1,4-alpha-D-glucosyl(n-1) + alpha-D-glucose 1-phosphate.

Genes annotated directly (1):
- pygl-1 (Alpha-1,4 glucan phosphorylase): enables, IEA

Identifier: GO:0004645
Parent terms: is a hexosyltransferase activity
Child terms with annotated genes: glycogen phosphorylase activity (1)
